# orotate phosphoribosyltransferase activity

Organism: Bos taurus
Source: Gene Ontology annotations
Aspect: molecular function
Evidence codes: IBA biological aspect of ancestor; IEA electronic annotation; ISS sequence or structural similarity

Catalysis of the reaction: orotidine 5'-phosphate + diphosphate = orotate + 5-phospho-alpha-D-ribose 1-diphosphate.

Genes annotated directly (1):
- UMPS (uridine monophosphate synthetase): enables, IEA; ISS; IBA

Identifier: GO:0004588
Parent terms: is a pentosyltransferase activity
